CBC332 (ARAF)
Homo sapiens, Harmonizome dataset NURSA Protein Complexes

Set type: protein complex
Association: protein-protein complex associations by identification of protein in complex recovered using IP-MS
Measurement: protein complex by immuno-precipitation followed by mass spectrometry

Genes (114):
DDX5, LRRN1, DHRS11, DCTN1, PRPF19, TUBA3E, EPRS1, HNRNPK, RELA, PTOV1, NOA1, MAD1L1, RPL10A, DIAPH1, HSPA5, CAPRIN1, HSP90AA1, TAGLN3, LARS1, RUVBL1, GAPVD1, CCT2, C4B, NIBAN2, IARS1,
NUCLEOLIN, EXOSC10, TUBB6, DCD, HNRNPU, TMPO, PRDX1, CLASP2, CLTC, PFKP, TBXA2R, CNOT1, SUDS3, EXOSC4, GEN1, MYO9A, CCT3, RANGAP1, PCBP3, UBAP2L, C1GALT1, GIGYF2, SEPTIN9, UBA52, NPM1,
MYH9, PKP3, HSPA2, EIF4G3, CSE1L, PCBP1, TRIM21, HSP90AB1, TUBA1C, AHNAK, NACAD, NAT10, PUM1, TOP2A, ATXN2L, DDX17, HSPD1, HSPA6, NUMA1, PRDX4, PIH1D2, WRNIP1, RFC3, CNOT12, MYG1,
HSPA1B, LMNA, TUBB2A, WIPI2, TUBB4B, SPACA7, RFC2, FBXO41, TDRD7, EIF4G1, SRGAP1, THOP1, TOP2B, TFG, SPAG5, DIAPH3, EEF1A1, PABPC4, SPTBN4, TUBB, CCDC144A, CLINT1, CCAR2, HSPA8, CLASP1,
NFKB2, TJP1, YBX1, KIF11, VIM, IQGAP1, EIF4A2, TJP2, ATP7A, G3BP2, ACTG2, ADAMTSL1, FKBP15, BANP
